dopamine uptake involved in synaptic transmission
Rattus norvegicus, Gene Ontology annotations

The directed movement of dopamine into a presynaptic neuron or glial cell. In this context, dopamine is a catecholamine neurotransmitter and a metabolic precursor of noradrenaline and adrenaline.

Identifier: GO:0051583
Synonyms: dopamine import involved in synaptic transmission; dopamine reuptake involved in synaptic transmission
Parent terms: is a dopamine uptake; is a neurotransmitter reuptake; part of synaptic transmission, dopaminergic
Aspect: biological process
Evidence codes: IBA biological aspect of ancestor; IDA direct assay; ISO sequence orthology

Genes annotated directly (4):
- Park7 (Parkinsonism associated deglycase): acts upstream of or within, ISO
- Slc6a3 (solute carrier family 6 member 3): involved in, IDA PMID:20412389
- Slc6a2 (solute carrier family 6 member 2): involved in, IBA
- Prkn (parkin RBR E3 ubiquitin protein ligase): acts upstream of or within, ISO
